# postsynaptic membrane (GO:0045211)

Organism: Mus musculus
Source: miEAA, GO Annotations indirect mature

microRNAs (279):
mmu-let-7a-5p, mmu-let-7b-5p, mmu-let-7c-5p, mmu-let-7d-5p, mmu-let-7e-5p, mmu-let-7f-5p, mmu-let-7g-5p, mmu-let-7i-5p, mmu-miR-105, mmu-miR-10a-5p, mmu-miR-10b-5p, mmu-miR-1187, mmu-miR-1188-5p, mmu-miR-1192, mmu-miR-1193-5p, mmu-miR-1194, mmu-miR-1195, mmu-miR-1198-5p, mmu-miR-1199-5p, mmu-miR-124-3p, mmu-miR-124-5p, mmu-miR-1264-3p, mmu-miR-126a-5p, mmu-miR-128-3p, mmu-miR-129-1-3p,
mmu-miR-129-2-3p, mmu-miR-129-5p, mmu-miR-1306-5p, mmu-miR-130a-3p, mmu-miR-130b-3p, mmu-miR-132-3p, mmu-miR-136-5p, mmu-miR-139-5p, mmu-miR-140-5p, mmu-miR-142a-5p, mmu-miR-144-3p, mmu-miR-145a-5p, mmu-miR-146a-3p, mmu-miR-146a-5p, mmu-miR-146b-5p, mmu-miR-148a-3p, mmu-miR-148b-3p, mmu-miR-149-5p, mmu-miR-150-5p, mmu-miR-152-3p, mmu-miR-153-3p, mmu-miR-15a-5p, mmu-miR-16-5p, mmu-miR-17-5p, mmu-miR-181a-5p,
mmu-miR-181b-5p, mmu-miR-181c-5p, mmu-miR-181d-5p, mmu-miR-185-5p, mmu-miR-188-5p, mmu-miR-1894-3p, mmu-miR-1896, mmu-miR-1897-5p, mmu-miR-18a-5p, mmu-miR-1905, mmu-miR-190a-5p, mmu-miR-1942, mmu-miR-1946a, mmu-miR-1946b, mmu-miR-1954, mmu-miR-1961, mmu-miR-1970, mmu-miR-1971, mmu-miR-1981-5p, mmu-miR-199a-5p, mmu-miR-19a-3p, mmu-miR-19b-3p, mmu-miR-1a-3p, mmu-miR-1b-5p, mmu-miR-200a-3p,
mmu-miR-202-5p, mmu-miR-203-5p, mmu-miR-204-5p, mmu-miR-205-5p, mmu-miR-206-3p, mmu-miR-20a-5p, mmu-miR-210-3p, mmu-miR-211-5p, mmu-miR-2136, mmu-miR-214-3p, mmu-miR-216a-5p, mmu-miR-216b-5p, mmu-miR-217-5p, mmu-miR-218-5p, mmu-miR-21a-5p, mmu-miR-22-3p, mmu-miR-223-3p, mmu-miR-23a-3p, mmu-miR-23a-5p, mmu-miR-23b-3p, mmu-miR-24-3p, mmu-miR-26a-5p, mmu-miR-26b-5p, mmu-miR-27a-3p, mmu-miR-27b-3p,
mmu-miR-291a-3p, mmu-miR-294-3p, mmu-miR-295-3p, mmu-miR-297a-5p, mmu-miR-297b-3p, mmu-miR-297b-5p, mmu-miR-297c-5p, mmu-miR-298-5p, mmu-miR-301a-3p, mmu-miR-301b-3p, mmu-miR-302a-3p, mmu-miR-302b-3p, mmu-miR-302d-3p, mmu-miR-3057-5p, mmu-miR-3064-5p, mmu-miR-3065-5p, mmu-miR-3071-5p, mmu-miR-3078-5p, mmu-miR-3082-5p, mmu-miR-3085-3p, mmu-miR-3087-3p, mmu-miR-3089-5p, mmu-miR-3097-3p, mmu-miR-3097-5p, mmu-miR-3098-5p,
mmu-miR-30e-5p, mmu-miR-3105-5p, mmu-miR-3110-3p, mmu-miR-3110-5p, mmu-miR-320-3p, mmu-miR-323-3p, mmu-miR-324-3p, mmu-miR-329-3p, mmu-miR-33-5p, mmu-miR-335-3p, mmu-miR-339-3p, mmu-miR-339-5p, mmu-miR-340-5p, mmu-miR-342-3p, mmu-miR-343, mmu-miR-344b-3p, mmu-miR-344d-3p, mmu-miR-344e-3p, mmu-miR-344g-5p, mmu-miR-3470b, mmu-miR-3473a, mmu-miR-3473c, mmu-miR-3473d, mmu-miR-34a-5p, mmu-miR-34b-5p,
mmu-miR-34c-5p, mmu-miR-350-3p, mmu-miR-3572-3p, mmu-miR-362-3p, mmu-miR-362-5p, mmu-miR-365-3p, mmu-miR-369-3p, mmu-miR-374b-5p, mmu-miR-374c-5p, mmu-miR-377-3p, mmu-miR-379-5p, mmu-miR-384-3p, mmu-miR-3961, mmu-miR-409-5p, mmu-miR-410-3p, mmu-miR-425-5p, mmu-miR-434-3p, mmu-miR-449a-5p, mmu-miR-449b, mmu-miR-449c-5p, mmu-miR-451a, mmu-miR-466a-3p, mmu-miR-466a-5p, mmu-miR-466b-3p, mmu-miR-466c-3p,
mmu-miR-466d-3p, mmu-miR-466d-5p, mmu-miR-466e-3p, mmu-miR-466e-5p, mmu-miR-466f-3p, mmu-miR-466f-5p, mmu-miR-466h-3p, mmu-miR-466h-5p, mmu-miR-466i-3p, mmu-miR-466i-5p, mmu-miR-466j, mmu-miR-466k, mmu-miR-466l-3p, mmu-miR-466l-5p, mmu-miR-466m-3p, mmu-miR-466m-5p, mmu-miR-466n-3p, mmu-miR-466n-5p, mmu-miR-466o-3p, mmu-miR-466p-3p, mmu-miR-466p-5p, mmu-miR-466q, mmu-miR-467f, mmu-miR-467g, mmu-miR-486a-5p,
mmu-miR-488-3p, mmu-miR-489-3p, mmu-miR-491-5p, mmu-miR-494-3p, mmu-miR-495-3p, mmu-miR-499-5p, mmu-miR-5098, mmu-miR-5101, mmu-miR-5104, mmu-miR-5106, mmu-miR-511-3p, mmu-miR-5122, mmu-miR-5124a, mmu-miR-5125, mmu-miR-5127, mmu-miR-5135, mmu-miR-532-3p, mmu-miR-539-5p, mmu-miR-541-5p, mmu-miR-543-3p, mmu-miR-544-5p, mmu-miR-546, mmu-miR-568, mmu-miR-574-5p, mmu-miR-582-5p,
mmu-miR-590-3p, mmu-miR-592-5p, mmu-miR-599, mmu-miR-653-5p, mmu-miR-665-3p, mmu-miR-667-3p, mmu-miR-668-3p, mmu-miR-669a-5p, mmu-miR-669b-5p, mmu-miR-669c-3p, mmu-miR-669f-3p, mmu-miR-669f-5p, mmu-miR-669g, mmu-miR-669l-5p, mmu-miR-669m-3p, mmu-miR-669m-5p, mmu-miR-669n, mmu-miR-669p-5p, mmu-miR-672-3p, mmu-miR-672-5p, mmu-miR-673-5p, mmu-miR-674-5p, mmu-miR-675-3p, mmu-miR-680, mmu-miR-686,
mmu-miR-687, mmu-miR-690, mmu-miR-6902-3p, mmu-miR-694, mmu-miR-696, mmu-miR-700-3p, mmu-miR-7008-3p, mmu-miR-7026-3p, mmu-miR-706, mmu-miR-709, mmu-miR-713, mmu-miR-717, mmu-miR-741-3p, mmu-miR-742-3p, mmu-miR-743a-3p, mmu-miR-743b-3p, mmu-miR-758-3p, mmu-miR-760-5p, mmu-miR-764-5p, mmu-miR-7b-5p, mmu-miR-804, mmu-miR-8103, mmu-miR-872-5p, mmu-miR-876-3p, mmu-miR-876-5p,
mmu-miR-881-3p, mmu-miR-882, mmu-miR-9-5p, mmu-miR-98-5p
